Disease: aromatase excess syndrome
Species: Drosophila melanogaster
Database: Alliance of Genome Resources disease annotations
Description: A reproductive system disease characterized by increased extraglandular aromatization of steroids resulting in heterosexual precocity in males and isosexual precocity in females, and has material basis in autosomal dominant inheritance of fusion of the aromatase gene (CYP19A1) with various partners, brought about by translocations and resulting in gain of function of the CYP19A1 gene.
Identifier: DOID:0090122
Synonyms: AEXS; aromatase deficiency; familial gynecomastia; familial gynecomastia, due to increased aromatase activity; familial hyperestrogenism; female pseudohermaphroditism due to placental aromatase deficiency
Parent terms: is a gynecomastia; is a reproductive system disease; is a inherited metabolic disorder
Evidence codes: IEA electronic annotation

Associated genes (3):
- Cyp4ae1 (Cytochrome P450 4ae1): implicated via orthology, IEA based on Cyp19a1 (Mmu)
- Cyp312a1 (Cytochrome P450 312a1): implicated via orthology, IEA based on CYP19A1 (Hsa), Cyp19a1 (Mmu)
- Cyp4ad1 (Cytochrome P450 4ad1): implicated via orthology, IEA based on CYP19A1 (Hsa), Cyp19a1 (Mmu)
